Organism: Mus musculus
Source: Enrichr library MGI Mammalian Phenotype Level 4 2024
Set type: genes associated with a phenotype
Resource: http://www.informatics.jax.org/

Genes (9):
- Bmp4 (bone morphogenetic protein 4)
- Fgfr1 (fibroblast growth factor receptor 1)
- Fn1 (fibronectin 1)
- Foxf1 (forkhead box F1)
- Ift38 (intraflagellar transport 38)
- Nodal (nodal growth differentiation factor)
- Pierce1 (piercer of microtubule wall 1)
- Trim28 (tripartite motif-containing 28)
- Vps41 (VPS41 HOPS complex subunit)

Gene set: Abnormal Lateral Plate Mesoderm Morphology MP:0010117
